# histone mRNA stem-loop binding complex

Organism: Danio rerio
Source: Gene Ontology annotations
Aspect: cellular component
Evidence codes: IPI physical interaction

A protein-containing complex composed of a stem-loop binding protein (in most species SLBP) and its interacting partner (SLIP1 or MIF4GD in most species) that binds to the histone mRNA (hmRNA) 3-prime-stem-loop structure. Facilitates hmRNA translation initiation and may also be involved in its processing and nuclear export.

Genes annotated directly (1):
- mif4gdb (MIF4G domain containing b): part of, IPI PMID:23804756

Identifier: GO:0062073
Parent terms: is a protein-containing complex; part of cytoplasm
